GO term: metal ion transport
Species: Candida tropicalis MYA-3404
Database: Gene Ontology annotations
Description: The directed movement of metal ions, any metal ion with an electric charge, into, out of or within a cell, or between cells, by means of some agent such as a transporter or pore.
Identifier: GO:0030001
Parent terms: is a monoatomic cation transport
Child terms with annotated genes: transition metal ion transport (27); potassium ion transport (5); sodium ion transport (5); calcium ion transport (7); magnesium ion transport (3)
Aspect: biological process
Evidence codes: IEA electronic annotation

Genes annotated directly: acts upstream of or within, IEA (14):
CCC2, CTRG_01848, CTRG_06184, ZRT2, ATX1, ALR1, ZRT1, MRS2, MNR2, CNH1, CCS1, CTRG_01411, CTRG_01849, CRP1

Further genes annotated to more specific terms (38):
SIT1 FRP1 NHX1 CTRG_01953 FTR2 TRK1 FTR1 CTRG_03909 HAP5 COX17 PHO87 VPS34 WAL1 ARR3 LSP1 CTRG_03757 HAK1 RCH1 FIG1 CTR1 MNN2 CTRG_01741 SCO1 MID1 CTRG_03659
VCX1 CTRG_02912 PHO91 ECM7 PMR1 ZCF20 FLC1 CTR2 TOK1 CTRG_02046 PRA1 FRP2 CCH1
